Organism: Homo sapiens
Source: Harmonizome dataset Reactome Pathways 2024
Set type: pathway
Association: protein-pathway associations from curated pathways
Measurement: association by literature curation

Genes (16):
BCL6 NFYA DDIT3 CREBBP FOXO3 FOXO4 NFYC NFYB FOXO1 FASLG CITED2 BBC3 PINK1 EP300 BCL2L11 STK11

Gene set: FOXO-mediated transcription of cell death genes
Link: https://reactome.org/PathwayBrowser/#/R-HSA-9614657
